Organism: Homo sapiens
Source: Enrichr library TRANSFAC and JASPAR PWMs
Set type: genes with a predicted binding motif of a transcription factor near the promoter
Resource: http://jaspar.genereg.net/html/DOWNLOAD/

Genes (45):
- NEU1 (neuraminidase 1)
- LINC00685 (long independently transcribed non-coding RNA 685)
- FCGR1BP (Fc gamma receptor Ib, pseudogene)
- RAPGEF2 (Rap guanine nucleotide exchange factor 2)
- SYS1 (SYS1 golgi trafficking protein)
- GTPBP6 (GTP binding protein 6)
- WASHC2A (WASH complex subunit 2A)
- UBTD2 (ubiquitin domain containing 2)
- RNF39 (ring finger protein 39)
- DDX39B (DExD-box helicase 39B)
- ATP6V1G2-DDX39B (ATP6V1G2-DDX39B readthrough (NMD candidate))
- LOC731779
- REXO1L1P (REXO1 like 1, pseudogene)
- IGSF9B (immunoglobulin superfamily member 9B)
- GOLM2 (golgi membrane protein 2)
- TCF19 (transcription factor 19)
- LOC401242
- TNF (tumor necrosis factor)
- MIR3123 (microRNA 3123)
- LIN28B (lin-28 RNA binding posttranscriptional regulator B)
- TNXB (tenascin XB)
- SLIT3 (slit guidance ligand 3)
- SRL (sarcalumenin)
- TRIM40 (tripartite motif containing 40)
- FLOT1 (flotillin 1)
- SLC25A26 (solute carrier family 25 member 26)
- TRIM26 (tripartite motif containing 26)
- REXO1L2P (REXO1 like 2, pseudogene)
- CYP21A2 (cytochrome P450 family 21 subfamily A member 2)
- MIR3648-1 (microRNA 3648-1)
- GNL1 (G protein nucleolar 1)
- RFLNB (refilin B)
- ZFP57 (ZFP57 zinc finger protein)
- HCP5 (HLA complex P5)
- HLA-E (major histocompatibility complex, class I, E)
- MIR3687
- BRD2 (bromodomain containing 2)
- LSM2 (LSM2 homolog, U6 small nuclear RNA and mRNA degradation associated)
- MILR1 (mast cell immunoglobulin like receptor 1)
- NBPF14 (NBPF member 14)
- HCG26 (HLA complex group 26)
- PRRC2A (proline rich coiled-coil 2A)
- EHMT2 (euchromatic histone lysine methyltransferase 2)
- GPHRB (golgi pH regulator B)
- VARS1 (valyl-tRNA synthetase 1)

Set: TAL1::TCF3 (human)
